# Mlf (Myelodysplasia/myeloid leukemia factor)

Organism: Drosophila melanogaster
Source: ChIP-Atlas target genes
Method: ChIP-seq peaks within 1 kb of the transcription start site, averaged over public experiments; at most 1,000 genes are listed

Genes ranked by mean peak score (1000):
ORY, grn, cad, lbe, PlexB, Gyf, dachs, CheA29a, CG34253, beta-PheRS, CG18011, sgll, CG2993, CG11964, Dfd, CG3251, TER94, yrt, trbd, dmt, CG7881, opa, dmpd, RpL38, CG3548,
ATPsynF, l(3)psg2, nub, aux, CG33217, CG31516, l(3)80Fg, Dis3, Rrp5, CaMKII, mRpL13, FAM21, RabGGTa, CG11180, CG10602, Spn28Db, CG9171, toy, RpS30, CG33170, CG33169, Pp1-Y1, Dbp80, Rab26, Pc,
zpg, Rexo5, Cks30A, Top2, CG10026, chn, RpL30, CG13430, BORCS7, CG7692, Alg-2, Sar1, Abl, eIF4G2, Pi3K68D, CG33111, Wdr62, MCU, cnc, Mpcp2, CG43246, Eaf, Pde11, CG15160, heph,
CG2003, CG17486, Rad23, Ptx1, Taf1, alph, CG31041, Arl4, Abd-B, Snp, CG13501, Klp98A, timeout, CG34308, L, RpS29, Atox1, CG5674, Sf3a1, RpS28a, Mgat2, Irc, Axn, RpL37A, RpL37-1, CG16964,
stl, CycB, nemy, smg, Lac, CG5087, vtd, l(3)80Fj, Meltrin, Ilk, Trmt112, CG11360, sowah, RIOK2, GlnRS, nxf4, trh, ss, Dr, lectin-22C, Su(dx), Pomp, RpL23, CG42446, CG17931,
CG13531, CG18528, CG4612, Brca2, CG13306, snRNP-U1-C, gukh, CG6465, CG14561, alien, Try29F, CG18661, Mat1, NAT1, mus301, Setx, ro, T48, CG31998, IM18, Eglp1, CG43209, CG42560, CG42559, CG10332,
CG9776, CG14645, CG13096, nanos, CG11779, CG32473, unc-5, CG9344, CG6479, Ugt316A1, Socs36E, Sfxn2, CG17681, apolpp, Zyx, CG40045, ScsbetaA, CG10177, dre4, CG2059, CG1677, Yeti, CG5510, PhKgamma, THADA,
Hers, eyg, CG13912, dod, mRpL11, HtrA2, CG11608, Tim17b, Tfb1, Arc2, CG3358, CASK, en, PolA2, CG31064, CG42662, RpS15, CG4927, shot, Eip75B, DJ-1alpha, CG10254, Vsx1, alpha-Cat, CG10600,
CG33502, CG32857, CG32500, Fis1, Etf-QO, RpL7, Ripalpha, H15, EDTP, CG17883, mtd, inv, Tim17b1, myo, ey, CG6966, CG14762, RpL41, NaCP60E, gro, Fib, CG3085, Rlip, Cpsf160, Asx,
otp, RpL22, cno, bcd, RpL14, Nelf-E, RpL23A, Np, Cdc27, Der-1, jagn, Cdk2, CG9175, CG5292, ND-49, Ephrin, QIL1, CG31816, eIF3d1, GILT2, abd-A, Sap-r, RFeSP, Pep, CG8927,
Fign, CG8837, CG8861, c12.2, c12.1, Fkbp59, lace, CG32409, Ufd1, NaPi-III, Vps16A, TrpRS, Cyfip, Fkbp39, CG17683, trx, Vha55, Snx3, Marf1, VhaAC45, CheA56a, Gnptab, CG30122, CG13192, vg,
CG6254, anne, Nipped-A, p23, mago, Tmtc3, UQCR-Q, Nelf-A, Gbeta76C, CG8765, CG3337, CG31457, CG30428, Scm, Dh44, Roc2, CG31798, CG17544, Buffy, CG8950, Mov10, trc, Ltn1, CG9300, CG32221,
CG31021, CG2246, CG18508, Unc-115a, CSN6, cta, CG8306, H, CG44001, CG44000, CG33995, CG31650, PMCA, Hcf, CG6791, lobo, PolrMT, Sfmbt, CG5439, CG43925, CG14339, Phf7, CG9577, polo, mew,
cyst, Rpp20, COX6B, CG9801, Nasp, CG33932, CG18809, CG15742, MED21, beta-Man, Spf30, CG31974, CG11454, RNASEK, sktl, esc, tko, ClpP, CtsL4, Dyrk3, Cadps, CG42340, CG3918, aqz, CG2017,
Syx17, CG5916, Mic26-27, RpL15, Khc-73, Dap160, pths, RpS10a, Regnase-1, CG5767, CG34005, yps, CG41128, CG10565, lds, CG10445, Nubpl, vig, CG10038, Dlg5, CG4970, Sse, CG15025, BubR1, aus,
Sras, ScsbetaG, CG12163, Mul1, CG2924, Pym, mthl14, eIF4B, Sox21b, E(bx), CG3651, ABCD, CG3407, csw, CG31637, CG43844, nmo, Pop4, RhoGEF3, RpS12, Rbfox1, CG14464, Adk2, Tpst, CG46311,
CG10417, STUB1, CG33177, inc, CG14795, spag, DnaJ-60, CG42568, Tsp42Ea, TfIIEalpha, CG42324, CG32267, CG30159, CG14971, Atpalpha, Snx27, RpS11, Crk, Claspin, Gug, CG6983, Mgat1, CG43308, fl(2)d, P58IPK,
DPCoAC, CG5180, CG13339, bsf, Oatp30B, Ntf-2r, Ogdh, CycT, CG30195, CG2852, CG33465, CG43886, Sec8, ast, S, grh, hts, fy, emb, CalpA, prod, Ubc6, Sec61alpha, HIP-R, Daxx,
CG17065, squ, grp, Polr2F, LanB2, Utx, Mtpalpha, PDCD-5, MED10, Hsc20, mtgo, cmet, cana, vas, solo, agt, TfIIS, Tfb5, SelT, Rtnl1, CG31917, RpL11, PolI, AdipoR, Spt20,
ND-AGGG, MED4, Fancm, WASp, Ptpmeg2, Rcc1, Eh, Syx7, Letm1, Ir60b, Alp1, TTLL4A, retm, frj, Vha68-2, mib1, RpS21, Pif1, CG31776, CG3104, CG2991, toc, CG3808, oc, Spec2,
RpL13A, Dph4, CG43367, CG1607, Rpn1, Sirt2, CG4360, hiw, ND-B18, Ire1, Mrm2, CG17528, CG34376, CG34288, pico, Nup205, MFS16, CG34203, CG31279, CG2519, Fntb, Svil, Sgt1, CG9902, CG3107,
G9a, CG3038, pod1, CheB93b, C3G, msl-1, htk, CG10336, tun, sra, Zip102B, Git, Elp2, CG8249, Rnf11, Bin1, vimar, CG30156, CG17002, CG13689, Men-b, Drp1, CG6051, prage, Adar,
eIF2Bepsilon, Ocrl, Sxl, Srp54k, Gen, r-l, dmrt93B, CG6621, E5, CG43711, CG43693, CG31928, mRpL1, CG9626, DIP-iota, CG34345, Spn, mRpS11, Trf4-1, Ns1, CG8089, CG7544, CG12112, Creld, Spn88Eb,
Mau2, CG4502, Set2, Rop, Ras64B, CG1998, ND-20, bab2, TfIIA-S, Pli, D19B, CG43293, frtz, Sirt4, N, Idh3b, CG4119, Mpc1, CG42613, Orc4, CG15279, CG12849, CG14085, Aldh7A1, RpL34b,
CG8132, wgn, SNF4Agamma, PAN2, AIMP1, l(2)k10201, kz, fs(1)K10, Non1, Dronc, CG6685, CG14903, arr, tzn, bchs, CG3698, CG14990, Nf1, pps, cnn, Golgin97, Dip-C, stmA, Spf45, Galphaq,
CG45086, RpS3A, Echs1, CG5359, Asator, shg, robo1, cpa, VhaAC39-1, CG3638, CG33299, Nct, CG7006, snRNP-U1-70K, Hr39, CG31626, CG5214, CG17734, sxc, mRpL47, Prosalpha7, Kdm3, IleRS, Hem, CG8176,
CG1671, eIF3f1, CG4853, Ythdc1, CG12010, wkd, hpo, CG15120, nonA-l, CG1354, dup, SRPK, Myd88, ec, Rrp42, Prosbeta1, Cpr, CG32452, ArfGAP3, grsm, Spc25, CG12236, Usp15-31, Secp43, ND-B8,
CG40228, CG4238, CG34054, ema, Jasper, CG15528, tej, Tsp42Ee, Tsp42Ed, PIG-C, Dpm2, CG12016, CG11601, CG44403, Tlk, Rme-8, Rala, CG31957, Uck, CG34290, woc, d4, Prosalpha5, Gnf1, CG8155,
Arf6, caup, 4E-T, porin, UQCR-11, SmydA-3, CG7945, Lnk, unc-4, Tapdelta, PolA1, BTBD9, Atg8a, P5cr-2, CYLD, CG5823, CSN3, CG11456, RpL10, Atg13, Bdbt, wg, pcs, alpha-Catr, Eaf6,
CG16787, mthl15, me31B, CG4293, Appl, Syt14, CG9795, E(Pc), g, Kpc1, CG42542, Poxm, stc, gnu, NHP2, CG7707, Afg3l2, Egfr, CG30289, CG11263, noc, lute, Lamp1, CG11737, kibra,
Sec61gamma, Mapmodulin, CG31729, CG12237, Doc2, smo, p120ctn, NSD, Lrr47, Fatp1, CG43072, CG17078, BOD1, roq, Rabex-5, CG5056, CG46302, CG40439, Sos, Epg5, CG16888, mRpS26, CG9030, CG13698, Cals,
Arf4, Rca1, CG41099, CG3894, CG12848, Vta1, Mfe2, CG7970, superdeath, Alg13, pns, cos, Dhx15, CG12091, Esyt2, Cftr, CG32196, CG15517, Syngr, CG30484, CG30020, Bre1, Syb, p47, bbc,
sigmar, l(2)dtl, Polr1H, Cul2, lt, CG9018, CG8026, CG45085, ACXD, Mms19, Kat60, CG5676, kkv, CG1172, EndoA, CG14292, Sbf, SMC1, Hsp68, bark, Hrb87F, CycD, B52, Set1, tty,
rdgBbeta, fliI, RPA1, Mcm2, nuf, nan, gus, RpS16, CG4294, CG4174, CG13380, CG13088, Caf1-105, CG17249, CG11777, Bro, zip, uzip, mEFTs, Dhc36C, CG3223, CG11052, for, dgo, Prosbeta5,
ORMDL, Nacalpha, MED1, CG14252, CG9986, nrv2, Sgf29, Sec23, Rubicon, RpL29, MTA1-like, Frl, CG13484, krimp, Rpt6, Nepl8, CG13784, SmD3, PAN3, Oda, CG6153, CG32486, CCT4, dock, Iswi,
CG3862, CG33672, Mvk, zf30C, dco, Gp150, CG11929, Syx1A, wake, Mgtor, put, mbc, Su(var)2-HP2, Sec61beta, Nup98-96, His4r, jet, Jon25Biii, dpr2, gw, Nsf2, sw, RpL21, Lim1, U4-U6-60K,
CG7564, xit, Nf-YC, CG11788, CG10444, Vha68-1, mTor, mei-S332, Vrp1, MtnA, CG8500, Tim23, raskol, SKIP, Vamp7, Sting, Sap47, MFS3, SPoCk, Optix, velo, Sbds, kune, gny, Gprk1,
CG11815, acs, eIF4E1, Vps33B, Hacl, Hacd2, Fur1, unc, CG15445, gudu, CG5149, CG2875, AstA-R1, step, CG1416, Scgbeta, Pits, PIG-Wb, Gk2, CG17202, CG5913, egl, GstS1, Fibp, Deaf1,
CG17746, CG13560, nod, bol, Dhpr, Fem-1, Sgt, Rilpl, CG4627, BicD, AQP, Vsx2, Pex16, Pex14, Nedd8, bnl, Smyd4-4, SkpB, Ubr1, CG4049, CG3253, l(2)34Fd, Rab14, Tm1, Sur-8,
Spn88Ea, Ppt2, CG5114, Su(H), Myo31DF, CIAPIN1, CG6094, Orc5, Hml, Arpc1, ND-MLRQ, OstDelta, CG14488, Usp1, AGO2, cib, wapl, ana3, CG8839, ash1, U2A, Tsp96F, Taf6, SppL
